Relations of Homo sapiens PCDH1 in MSigDB transcription factor motif sets, through Pathway Commons

PCDH1 has its expression controlled by AHR; AR; ETS2; LEF1; MAZ; MTF1; MYOD1; NR3C1; POU2F1; STAT1; STAT4; STAT5B; TAL1; TCF3; TCF4; TFAP4; ZBTB18; ZEB1.